Organism: Homo sapiens
Source: ChEA3 tissue library, prostate
Content: genes co-expressed with the factor in samples of this tissue

Co-expressed genes (300):
CCR3 ESPNL GPR55 ARHGEF33 CLEC4F FTOP1 ASPRV1 CXCR2P1 POMC HOXD4 PJVK ADGRF3 OXER1 LYG1 M1AP RPSAP18 SLC6A1 RP11-694I15.7 ICOS RFX8 RP13-512J5.1 UCN HOXD1 NLRC4 UBE2FP1
TNFAIP6 ZCWPW2 TACR1 VIT CATSPERE MAP3K19 KLHDC8A AC093162.5 GJC2 PLB1 XXCOS-LUCA11.5 KCNK2 MIX23P3 MAP10 RP11-488L18.3 CCRL2 FCRLA CIMIP2C CDK15 NHLH1 KRT8P15 PFN4 NONOP2 OR7E91P SLC23A3
AC006011.4 ECEL1 NRADDP AC008074.5 RP11-111H13.1 SNTG2 NDUFAF4P3 RP11-724O16.1 KRABD1 HYAL1 HOXD8 MATN3 SPMIP3 TMEM81 CCR2 SLAMF1 ANKRD53 OR2W3 GCKR SNORC SYN2 RMDN2 RGS18 IL18R1 MTND5P24
AC097359.2 DNAJC19P5 ACVR1C AC006994.3 CCR5 CCR9 DRC1 AC090958.5 ABCG5 IL18RAP AP000705.8 FAHD2CP RBM44 PDCD1 RUFY4 IQCF1 IL36R FASLG RPSAP22 RP11-562I5.1 TMEM169 AC009336.19 FMO3 VAX2 CPO
FAM194C OR2L13 RP11-565J7.1 ZAP70 ZMYND10 RP11-401N16.2 BTNL10P MTATP6P26 RPS21P1 RP11-365O16.5 SH2D1B LCE5A FAM228A AC006461.2 MRPS18AP1 RPL15P3 AC108463.2 ERICH2 AC105402.3 AXDND1 AC109829.1 MED28P3 RP11-456P18.2 OR2L5 FAM78B
CROCC2 ACMSD CRACDL SNX25P1 MTND5P25 RP11-290P14.2 LEFTY1 RP11-690I21.1 INKA1 ZPBP2 FUCA1P1 CTLA4 TMEM198 RPL23AP36 MTATP6P17 MTATP6P16 KLHL30 HMGB1P3 ECEL1P2 MTND5P27 CTA-253N17.1 AC094019.4 ASS1P2 RP11-29H23.6 AC013264.1
AGPS-DT DOK1 CD247 PDCL3P6 MTND3P2 SIX2 MTCO2P16 FCF1P2 RP11-479F13.1 MTCO1P17 AC092798.2 MFSD2B RP11-426K3.1 AC105402.2 GPA33 MTND5P35 COLQ COX6CP14 RPL18AP7 AC073410.1 RP11-395P16.1 HMGB1P31 RP11-739N20.3 ZNF501 CCR1
NXPH2 RP11-136C24.3 AC007279.2 RDH8 SLC22A14 CHCHD2P5 ZKSCAN7 MPZ AC074117.13 AC073415.2 PP2D1 RXRG TPMTP2 MTCO2P17 RIIAD1 CFAP65 MTCO3P17 AC009303.3 GPR75-ASB3 CX3CR1 TRIM67 AC140076.1 HSD17B7P1 AC121251.1 CACNA1E
ABCG8 RP11-195C7.3 AL513523.1 AL513523.2 DCLK3 PPP2R2DP1 POLHP1 RPSAP16 SCN5A EEF1B2P7 ARPC3P2 ERFE PGAM1P4 MTCO1P21 AC090958.1 AC016700.6 RP11-586E1.1 RP5-1087E8.2 RPL21P32 MTND4P26 PHB1P11 AC007389.1 AC064836.3 CYS1 MTCO3P43
DMRTC2 CAMKMT EMX1 DUSP5P1 RP11-562I5.2 PRLH MTND5P18 TSNAX-DISC1 SEC13P1 MTND4P23 CTD-2248H3.1 LYG2 ADCY10 RP11-287D1.3 ZNF502 HNRNPA1P59 SPATA45 RP11-585F1.6 HAPLN2 ATP5MC2P3 SP140 MTND3P17 AC013267.1 RPL34P6 RP11-27M5.1
MTND5P14 NT5C1B HMGB1P27 RP13-1056D16.2 DUTP6 RP11-537E18.1 C3orf86P RPL39P18 TTC32 FKBP1B MYL6BP1 SAP18P3 LIMS3 OR2T8 CRYBA2 CAPN9 AC110299.5 FBLN7 VSX1 CDKL4 NECAP1P2 NTSR2 AC073069.2 ZNF860 RP11-173A6.2
SMARCE1P6 RP11-1029M24.4 RP11-349N19.2 AC017028.1 SPINK8 AC097523.1 NPR1 RP11-466F5.4 AC092664.1 NAA80 ARHGAP25 NHLH2 RP11-565P22.6 PDE1A AKR7A2P1 BOLL AC093142.2 SPATA31H1 RP11-341N2.5 AC074290.1 RP11-136C24.1 AC011742.3 CXCR1 DPPA2P2 CTA-215D11.4

Transcription factor: HOXD3 (homeobox D3)
